PDPR (Homo sapiens): relations recorded in curated interaction databases

PDPR interacts with AARS2 (BioGRID) [PMID 34079125]; ACAD9 (BioGRID) [PMID 32877691]; ACSM5 (IntAct/BioGRID) [PMID 28514442, 33961781]; AIFM1 (BioGRID) [PMID 34079125]; ARHGEF26 (IntAct/BioGRID) [PMID 26186194, 28514442]; ATP5PB (IntAct/BioGRID) [PMID 26186194, 28514442]; AUH (BioGRID) [PMID 32877691]; BPNT1 (IntAct/BioGRID) [PMID 28514442, 33961781]; C1orf220 (BioGRID) [PMID 26186194]; CCDC90B (BioGRID) [PMID 32877691]; CLPP (BioGRID) [PMID 31056398]; COX4I1 (BioGRID) [PMID 34079125]; COX8A (BioGRID) [PMID 34079125]; CRYZ (BioGRID) [PMID 32877691]; CS (BioGRID) [PMID 32877691, 34079125]; CUL3 (IntAct/BioGRID) [PMID 21145461]; DKKL1 (IntAct/BioGRID) [PMID 28514442, 33961781]; EGLN3 (BioGRID) [PMID 26972000]; ENO1 (BioGRID) [PMID 22658674]; EXD2 (BioGRID) [PMID 32877691]; FASTKD2 (BioGRID) [PMID 32877691]; FASTKD5 (BioGRID) [PMID 32877691]; FHIP2B (IntAct) [PMID 34882091]; FOXP4 (BioGRID) [PMID 35831314]; GATC (IntAct/BioGRID) [PMID 28514442, 33961781].
PDPR interacts with GATD3 (BioGRID) [PMID 32877691]; GFM2 (BioGRID) [PMID 32877691]; HINT2 (BioGRID) [PMID 32877691]; HSCB (BioGRID) [PMID 33957083]; HSPA1A (BioGRID) [PMID 32687490]; HSPA1B (BioGRID) [PMID 32687490]; HSPA7 (BioGRID) [PMID 32687490]; HSPD1 (IntAct/BioGRID) [PMID 29568061]; HSPE1 (IntAct/BioGRID) [PMID 30021884]; HULC (BioGRID) [PMID 32572027]; IMMP2L (IntAct/BioGRID) [PMID 31617661]; LRPPRC (BioGRID) [PMID 32877691]; MCUR1 (BioGRID) [PMID 32877691]; MDH2 (BioGRID) [PMID 32877691]; METTL15 (BioGRID) [PMID 32877691]; METTL17 (BioGRID) [PMID 32877691]; MOV10 (BioGRID) [PMID 22658674]; MRPL11 (BioGRID) [PMID 32877691]; MRPL37 (BioGRID) [PMID 26186194, 33961781]; MRPL4 (BioGRID) [PMID 26186194]; MRPL58 (BioGRID) [PMID 32877691]; MRPS26 (BioGRID) [PMID 32877691]; MRRF (BioGRID) [PMID 32877691]; MTERF3 (BioGRID) [PMID 32877691]; MTG1 (BioGRID) [PMID 32877691].
PDPR interacts with MTG2 (BioGRID) [PMID 32877691]; MTIF2 (BioGRID) [PMID 32877691]; MTRES1 (BioGRID) [PMID 32877691]; MTRF1 (BioGRID) [PMID 32877691]; MTRF1L (BioGRID) [PMID 32877691]; NANOG (BioGRID) [PMID 26687479]; NDUFS7 (IntAct/BioGRID) [PMID 28514442, 33961781]; NIT1 (IntAct/BioGRID) [PMID 28514442]; NTRK1 (BioGRID) [PMID 25921289]; NUDCD1 (IntAct) [PMID 29021621]; NXF1 (BioGRID) [PMID 22658674]; OTC (BioGRID) [PMID 32877691]; PARL (IntAct/BioGRID) [PMID 31617661]; PCMT1 (IntAct/BioGRID) [PMID 26186194, 28514442, 33961781]; PDHA1 (BioGRID) [PMID 34079125]; PDK1 (IntAct/BioGRID) [PMID 29568061]; PDP1 (IntAct/BioGRID) [PMID 27880917, 33961781]; PFDN5 (BioGRID) [PMID 33961781]; PMPCA (BioGRID) [PMID 32877691]; PMPCB (BioGRID) [PMID 32877691]; POU5F1 (BioGRID) [PMID 26687479]; PPA2 (BioGRID) [PMID 26186194]; PRKN (BioGRID) [PMID 35509820]; PSG8 (IntAct/BioGRID) [PMID 28514442]; RAB40C (BioGRID) [PMID 33961781].
PDPR interacts with RAD51D (BioGRID) [PMID 33961781]; RARS2 (IntAct/BioGRID) [PMID 26186194, 28514442]; RIGI (BioGRID) [PMID 32513696]; RMND1 (BioGRID) [PMID 32877691]; RPUSD3 (BioGRID) [PMID 32877691]; SDHB (IntAct/BioGRID) [PMID 28514442]; SHMT2 (BioGRID) [PMID 22658674]; SLC25A41 (BioGRID) [PMID 26186194]; SSBP1 (BioGRID) [PMID 32877691]; SUFU (BioGRID) [PMID 35831314]; SURF1 (BioGRID) [PMID 32877691]; TACO1 (BioGRID) [PMID 32877691]; TBRG4 (BioGRID) [PMID 32877691]; TP53 (BioGRID) [PMID 32807901]; TRAP1 (BioGRID) [PMID 34079125]; TRIM25 (BioGRID) [PMID 29117863]; TRIM28 (BioGRID) [PMID 29955894]; TRIM67 (BioGRID) [PMID 36215168]; TRMT1 (IntAct/BioGRID) [PMID 28514442]; TRMT61B (IntAct/BioGRID) [PMID 29568061]; TRUB2 (BioGRID) [PMID 32877691]; TSC22D4 (IntAct/BioGRID) [PMID 26186194, 28514442, 33961781]; TSFM (BioGRID) [PMID 32877691]; TSPYL6 (IntAct/BioGRID) [PMID 28514442, 33961781]; TUFM (BioGRID) [PMID 32877691].
PDPR is affected by magnesium(2+) (IntAct) [PMID 6293549, 14681455, 31392110].
PDPR is in a complex with PDP1 (IntAct) [PMID 6293549, 14681455, 31392110].